# Tead4 (TEA domain family member 4) (part 3 of 4)

Organism: Mus musculus
Source: TFLink, small- and large-scale evidence

Targets, continued:
Midn, Mief1, Mief2, Mien1, Mier1, Mier2, Mier3, Mif, Mif4gd, Miga1, Miga2, Miip, Mill1, Milr1, Mims1, Mims2, Mindy1, Mindy2, Mindy3, Mindy4, Mink1, Minpp1, Mios, Mip, Mipep,
Mipol1, Mis12, Mis18a, Mis18bp1, Misfa, Misp3, Mitd1, Mitf, Mix23, Mixl1, Mki67, Mkks, Mkln1, Mknk1, Mknk2, Mkrn1, Mkrn2os, Mkrn3, Mks1, Mkx, Mlana, Mlec, Mlf1, Mlf2, Mlh1,
Mlh3, Mlip, Mlkl, Mllt1, Mllt10, Mllt11, Mllt3, Mllt6, Mlph, Mlst8, Mlx, Mlxip, Mlxipl, Mlycd, Mmaa, Mmab, Mmachc, Mmadhc, Mmd, Mme, Mmgt1, Mmgt2, Mmp11, Mmp14, Mmp15,
Mmp16, Mmp17, Mmp19, Mmp2, Mmp24, Mmp25, Mmp28, Mmp3, Mmp9, Mms19, Mms22l, Mmut, Mn1, Mnat1, Mnmip1, Mns1, Mnt, Moap1, Mob1a, Mob1b, Mob2, Mob3a, Mob3b, Mob3c, Mob4,
Mocos, Mocs1, Mocs2, Mocs3, Mogat1, Mogat2, Mogs, Mok, Mon1a, Mon1b, Mon2, Morc2a, Morc3, Morc4, Morf4l1, Morf4l2, Morn1, Morn2, Morn5, Mosmo, Mospd2, Mospd3, Mov10, Mpc1, Mpc2,
Mpdu1, Mpdz, Mpeg1, Mpg, Mphosph10, Mphosph6, Mphosph8, Mphosph9, Mpi, Mpig6b, Mplkip, Mpnd, Mpo, Mpp1, Mpp2, Mpp4, Mpp7, Mppe1, Mpped2, Mprip, Mpst, Mpv17, Mpv17l, Mpv17l2, Mpz,
Mpzl1, Mpzl2, Mpzl3, Mr1, Mrap, Mras, Mrc1, Mrc2, Mre11a, Mreg, Mrfap1, Mrgbp, Mrgpre, Mrgprf, Mri1, Mrm1, Mrm2, Mrm3, Mrnip, Mro, Mroh1, Mroh2a, Mroh4, Mroh5, Mroh8,
Mrpl1, Mrpl10, Mrpl11, Mrpl12, Mrpl13, Mrpl14, Mrpl15, Mrpl16, Mrpl17, Mrpl18, Mrpl19, Mrpl2, Mrpl20, Mrpl21, Mrpl22, Mrpl23, Mrpl24, Mrpl27, Mrpl28, Mrpl3, Mrpl30, Mrpl32, Mrpl33, Mrpl34, Mrpl35,
Mrpl37, Mrpl38, Mrpl39, Mrpl4, Mrpl40, Mrpl41, Mrpl42, Mrpl43, Mrpl44, Mrpl45, Mrpl46, Mrpl47, Mrpl48, Mrpl49, Mrpl50, Mrpl51, Mrpl52, Mrpl53, Mrpl54, Mrpl55, Mrpl57, Mrpl58, Mrpl9, Mrps10, Mrps11,
Mrps12, Mrps14, Mrps15, Mrps16, Mrps17, Mrps18a, Mrps18b, Mrps18c, Mrps2, Mrps21, Mrps22, Mrps23, Mrps24, Mrps25, Mrps26, Mrps27, Mrps28, Mrps30, Mrps31, Mrps33, Mrps34, Mrps35, Mrps5, Mrps7, Mrps9,
Mrrf, Mrs2, Mrtfa, Mrtfb, Mrto4, Ms4a4d, Ms4a6b, Msantd2, Msantd3, Msc, Msh2, Msh3, Msh4, Msh5, Msh6, Msi1, Msi2, Msl1, Msl2, Msl3, Msl3l2, Msmo1, Msn, Msr1, Msrb1,
Msrb2, Msrb3, Mst1, Mst1r, Msto1, Mt-Cyb, Mt1, Mt2, Mta1, Mta2, Mtap, Mtarc1, Mtarc2, Mtbp, Mtch1, Mtch2, Mtcl1, Mtcl2, Mtcl3, Mtco2, Mtcp1, Mtdh, Mterf1a, Mterf2, Mterf3,
Mterf4, Mtf1, Mtf2, Mtfmt, Mtfp1, Mtfr1, Mtfr1l, Mtfr2, Mtg1, Mtg2, Mthfd1, Mthfd2, Mthfd2l, Mthfr, Mthfs, Mthfsd, Mthfsl, Mtif2, Mtif3, Mtln, Mtm1, Mtmr1, Mtmr10, Mtmr11, Mtmr12,
Mtmr14, Mtmr2, Mtmr3, Mtmr4, Mtmr6, Mtmr7, Mtmr9, Mtnap1, Mtnd1, Mtnd2, Mtnd3, Mtnd4, Mtnd4l, Mtnd5, Mtnd6, Mtnr1a, Mto1, Mtor, Mtpap, Mtpn, Mtr, Mtres1, Mtrex, Mtrf1, Mtrf1l,
Mtrr, Mtss1, Mtss2, Mttp, Mturn, Mtus1, Mtx1, Mtx2, Mtx3, Muc13, Muc4, Mug1, Mul1, Mup10, Mup2, Mup20, Mup21, Mup3, Mup6, Mup7, Mus81, Mustn1, Mutyh, Mvb12a, Mvd,
Mvk, Mvp, Mx2, Mxd1, Mxd3, Mxd4, Mxi1, Mxra7, Mxra8, Myadm, Myadml2, Myb, Mybbp1a, Mybl2, Mybpc2, Mybphl, Myc, Mycbp, Mycbp2, Mycbpap, Mycl, Mycn, Myct1, Myd88, Mydgf,
Myef2, Myg1, Myh10, Myh14, Myh7, Myh7b, Myh9, Myl1, Myl12a, Myl12b, Myl4, Myl6, Myl6b, Myl9, Mylk, Mylk3, Mylpf, Mymx, Mynn, Myo10, Myo18a, Myo19, Myo1b, Myo1c, Myo1d,
Myo1h, Myo3a, Myo5a, Myo5b, Myo6, Myo7a, Myo9a, Myo9b, Myocd, Myof, Myom2, Myom3, Myorg, Mypop, Myrf, Myrip, Mysm1, Myzap, Mzb1, Mzf1, Mzt1, Mzt2, N4bp1, N4bp2, N4bp2l1,
N4bp2l2, N4bp3, Naa10, Naa12, Naa15, Naa16, Naa20, Naa25, Naa30, Naa35, Naa38, Naa40, Naa50, Naa60, Naa80, Naaa, Naaladl2, Nab1, Nab2, Nabp1, Nabp2, Naca, Nacc1, Nacc2, Nadk,
Nadk2, Nadsyn1, Nae1, Naf1, Naga, Nagk, Naglu, Nagpa, Nags, Naif1, Nampt, Nanos1, Nanp, Nans, Nap1l1, Nap1l3, Nap1l4, Napa, Napb, Napepld, Napg, Naprt, Narf, Nars1, Nars2,
Nasp, Nat10, Nat2, Nat8f1, Nat8f2, Nat8f3, Nat8f5, Nat9, Natd1, Nav1, Nav2, Nav3, Naxd, Naxe, Nbas, Nbdy, Nbeal1, Nbeal2, Nbl1, Nbn, Nbr1, Ncald, Ncam1, Ncapd2, Ncapg,
Ncapg2, Ncaph, Ncaph2, Ncbp1, Ncbp2, Ncbp2as2, Ncbp3, Ncdn, Nceh1, Ncf2, Nck1, Nck2, Nckap1, Nckap5, Nckap5l, Nckipsd, Ncln, Ncoa2, Ncoa4, Ncoa5, Ncoa6, Ncoa7, Ncor2, Ncs1, Ncstn,
Ndc1, Ndc80, Nde1, Ndel1, Ndfip1, Ndfip2, Ndor1, Ndrg1, Ndrg2, Ndrg3, Ndrg4, Ndst3, Ndufa1, Ndufa10, Ndufa11, Ndufa12, Ndufa13, Ndufa2, Ndufa3, Ndufa5, Ndufa6, Ndufa7, Ndufa8, Ndufa9, Ndufab1,
Ndufaf1, Ndufaf2, Ndufaf3, Ndufaf4, Ndufaf5, Ndufaf7, Ndufaf8, Ndufb10, Ndufb2, Ndufb3, Ndufb4, Ndufb5, Ndufb6, Ndufb7, Ndufb8, Ndufb9, Ndufc1, Ndufc2, Ndufs1, Ndufs2, Ndufs3, Ndufs4, Ndufs5, Ndufs6, Ndufs7,
Ndufs8, Ndufv1, Ndufv2, Ndufv3, Neb, Nebl, Necab1, Necab2, Necab3, Necap1, Necap2, Nectin1, Nectin2, Nectin3, Nectin4, Nedd1, Nedd4, Nedd4l, Nedd8, Nedd9, Neil1, Neil2, Neil3, Nek1, Nek11,
Nek2, Nek3, Nek4, Nek5, Nek6, Nek7, Nek8, Nelfa, Nelfb, Nelfcd, Nelfe, Nell2, Nemf, Nemp1, Nemp2, Nenf, Nes, Net1, Neu1, Neu2, Neu3, Neurl1a, Neurl2, Neurl3, Neurl4,
Neurod4, Neurog1, Neurog3, Nexn, Nf1, Nf2, Nfam1, Nfat5, Nfatc2, Nfatc2ip, Nfatc3, Nfe2l1, Nfe2l2, Nfia, Nfib, Nfic, Nfil3, Nfix, Nfkb1, Nfkb2, Nfkbia, Nfkbib, Nfkbid, Nfkbie, Nfkbil1,
Nfkbiz, Nfrkb, Nfs1, Nfu1, Nfx1, Nfxl1, Nfya, Nfyb, Nfyc, Ngdn, Ngef, Ngly1, Ngrn, Nhej1, Nherf1, Nherf2, Nhlrc2, Nhlrc3, Nhp2, Nhs, Nhsl1, Niban2, Niban3, Nicn1, Nid2,
Nif3l1, Nifk, Nim1k, Nin, Ninj1, Ninj2, Ninl, Nip7, Nipa2, Nipal1, Nipal3, Nipal4, Nipbl, Nipsnap1, Nipsnap2, Nipsnap3b, Nisch, Nit1, Nit2, Nkain1, Nkain2, Nkain3, Nkain4, Nkap, Nkapd1,
Nkapl, Nkiras1, Nkiras2, Nkrf, Nktr, Nkx1-2, Nkx2-9, Nle1, Nlgn1, Nlgn2, Nlk, Nln, Nlrc3, Nlrp12, Nlrp3, Nlrx1, Nmb, Nmbr, Nmd3, Nme1, Nme2, Nme3, Nme4, Nme5, Nme6,
Nme7, Nme9, Nmi, Nmnat1, Nmnat2, Nmnat3, Nmral1, Nmrk1, Nmt1, Nmt2, Nnmt, Nnt, Noa1, Noazfp, Nob1, Noc2l, Noc3l, Noc4l, Noct, Nod1, Nod2, Nol10, Nol11, Nol12, Nol3,
Nol4l, Nol6, Nol7, Nol8, Nol9, Nolc1, Nom1, Nomo1, Nono, Nop10, Nop14, Nop16, Nop2, Nop53, Nop56, Nop58, Nop9, Nopchap1, Nos1ap, Nosip, Nostrin, Notch1, Notch3, Notch4, Notum,
Nova1, Nox4, Noxo1, Npas2, Npat, Npb, Npc1, Npc2, Npcd, Npdc1, Npepps, Nphp1, Nphp3, Nphs1, Nploc4, Npm1, Npm3, Nppa, Nppb, Npr1, Npr2, Nprl2, Nprl3, Npsr1, Nptn,
Nptxr, Npw, Npy1r, Npy2r, Npy6r, Nqo1, Nqo2, Nr0b2, Nr1d1, Nr1d2, Nr1h2, Nr1h3, Nr1h4, Nr1i2, Nr1i3, Nr2c1, Nr2c2, Nr2c2ap, Nr2f1, Nr2f2, Nr2f6, Nr3c2, Nr4a1, Nr4a2, Nr4a3,
Nr5a2, Nr6a1, Nradd, Nrarp, Nras, Nrbf2, Nrbp1, Nrbp2, Nrdc, Nrde2, Nrep, Nrf1, Nrg2, Nrg4, Nrgn, Nrip1, Nrip3, Nrl, Nrm, Nrn1, Nrn1l, Nrp1, Nrp2, Nrros, Nrsn1,
Nrtn, Nrxn2, Nrxn3, Nsa2, Nsd1, Nsd2, Nsd3, Nsdhl, Nsf, Nsfl1c, Nsg1, Nsl1, Nsmaf, Nsmce1, Nsmce2, Nsmce3, Nsmce4a, Nsmf, Nsrp1, Nsun2, Nsun3, Nsun4, Nsun5, Nsun6, Nt5c,
Nt5c1a, Nt5c2, Nt5c3, Nt5c3b, Nt5dc1, Nt5dc2, Nt5dc3, Nt5m, Ntan1, Ntaq1, Ntf3, Ntf5, Nthl1, Ntmt1, Ntn1, Ntn3, Ntn4, Ntng1, Ntng2, Ntpcr, Ntrk1, Ntrk2, Ntrk3, Ntsr2, Nuak1,
Nuak2, Nub1, Nubp1, Nubp2, Nubpl, Nucb1, Nucb2, Nucks1, Nucleolin, Nudc, Nudcd1, Nudcd2, Nudcd3, Nudt1, Nudt12, Nudt13, Nudt14, Nudt16, Nudt16l1, Nudt17, Nudt18, Nudt19, Nudt2, Nudt21, Nudt22,
Nudt3, Nudt5, Nudt6, Nudt7, Nudt8, Nudt9, Nuf2, Nufip1, Nufip2, Nuggc, Numa1, Numb, Numbl, Nup107, Nup133, Nup153, Nup155, Nup188, Nup205, Nup210, Nup214, Nup35, Nup37, Nup42, Nup43,
Nup50, Nup54, Nup58, Nup85, Nup88, Nup93, Nupr1, Nupr2, Nus1, Nusap1, Nutf2, Nvl, Nxf1, Nxf7, Nxn, Nxnl1, Nxpe2, Nxpe3, Nxt1, Nxt2, Nyap1, Nynrin, Oacyl, Oaf, Oard1,
Oas1b, Oas1c, Oas3, Oasl1, Oasl2, Oat, Oaz1, Oaz2, Obi1, Obsl1, Ocel1, Ociad1, Ociad2, Ocln, Ocrl, Odad1, Odad3, Odad4, Odc1, Odf2, Odf2l, Odr4, Oga, Ogdh, Ogdhl,
Ogfod1, Ogfod2, Ogfod3, Ogfr, Ogfrl1, Ogg1, Ogn, Ogt, Oip5, Oit3, Ola1, Olfm1, Olfm2, Olfm3, Olfm4, Olfml1, Olfml2b, Olfml3, Olig1, Olr1, Oma1, Omd, Omp, Onecut2, Opa1,
Opa3, Oplah, Opn1sw, Opn3, Opn4, Oprl1, Optc, Optn, Or10aa1, Or10g9b, Or13c7c, Or13c7d, Or13f5, Or1i2, Or1o3, Or2at4, Or2b11, Or2b28, Or2r11, Or4c123, Or4d5, Or4k42, Or51k1, Or52ab7, Or52n2c,
Or52n4b, Or5ac21, Or5c1, Or5m11, Or5p52, Or6ae1, Or6c65, Or6d15, Or7e169, Or8a1b, Or8k32, Or8u8, Or9i14, Or9m1b, Orai1, Orai3, Orc1, Orc2, Orc3, Orc4, Orc5, Orm1, Orm2, Orm3, Ormdl1,
Ormdl2, Ormdl3, Os9, Osbp, Osbpl10, Osbpl11, Osbpl1a, Osbpl2, Osbpl3, Osbpl5, Osbpl6, Osbpl7, Osbpl8, Osbpl9, Oscp1, Oser1, Osgep, Osgepl1, Osgin1, Osgin2, Osmr, Osr1, Osr2, Ost4, Ostc,
Ostf1, Ostm1, Otc, Otof, Otop2, Otos, Otub1, Otub2, Otud1, Otud3, Otud4, Otud5, Otud6b, Otud7a, Otud7b, Otulin, Otulinl, Otx1, Ovca2, Oxa1l, Oxct1, Oxld1, Oxnad1, Oxr1, Oxsm,
Oxsr1, Oxtr, P2rx1, P2rx2, P2rx3, P2rx4, P2rx6, P2rx7, P2ry1, P2ry10b, P2ry14, P2ry2, P2ry4, P3h1, P3h2, P3h4, P4ha1, P4ha2, P4ha3, P4hb, P4htm, Pa2g4, Pabir1, Pabir2, Pabpc1,
Pabpc4, Pabpc4l, Pabpn1, Pacc1, Pacrg, Pacrgl, Pacs1, Pacs2, Pacsin2, Pacsin3, Padi4, Padi6, Paf1, Pafah1b1, Pafah1b2, Pafah1b3, Pafah2, Pag1, Pagr1a, Pagr1b, Pah, Paics, Paip1, Paip2, Paip2b,
Pak1, Pak1ip1, Pak2, Pak3, Pak4, Pak5, Pak6, Pakap, Palb2, Pald1, Palld, Palm, Palm3, Palmd, Pals1, Pals2, Pam, Pam16, Pan2, Pan3, Pank1, Pank2, Pank3, Pank4, Panx1,
Paox, Papln, Papola, Papolg, Papss1, Papss2, Paqr3, Paqr4, Paqr6, Paqr7, Paqr8, Pard3, Pard3b, Pard6a, Pard6b, Pard6g, Parg, Park7, Parl, Parm1, Parn, Parp11, Parp12, Parp14, Parp16,
Parp2, Parp3, Parp4, Parp6, Parp8, Parp9, Parpbp, Pars2, Parva, Parvb, Pask, Pate2, Patj, Patl1, Patz1, Pawr, Pax5, Pax9, Paxbp1, Paxip1, Paxx, Pbdc1, Pbk, Pbld1, Pbld2,
Pbrm1, Pbx1, Pbx2, Pbx3, Pbx4, Pbxip1, Pcbd1, Pcbp1, Pcbp2, Pcbp3, Pcbp4, Pcca, Pccb, Pcdh1, Pcdh15, Pcdh18, Pcdh19, Pcdh7, Pcdh9, Pcdha3, Pcdhb14, Pcdhb15, Pcdhb16, Pcdhb18, Pcdhb21,
Pcdhb7, Pcdhb8, Pcdhga11, Pcdhga4, Pcdhgc3, Pcdhgc5, Pced1a, Pced1b, Pcf11, Pcgf1, Pcgf2, Pcgf3, Pcgf5, Pcgf6, Pcid2, Pcif1, Pck1, Pck2, Pclaf, Pclo, Pcm1, Pcmt1, Pcmtd1, Pcmtd2, Pcna,
Pcnp, Pcnt, Pcnx2, Pcnx3, Pcnx4, Pcolce, Pcolce2, Pcp4, Pcsk2, Pcsk4, Pcsk6, Pcsk7, Pcsk9, Pctp, Pcx, Pcyox1, Pcyox1l, Pcyt1a, Pcyt1b, Pcyt2, Pdap1, Pdcd10, Pdcd11, Pdcd2, Pdcd2l,
Pdcd4, Pdcd5, Pdcd6, Pdcd6ip, Pdcd7, Pdcl, Pdcl3, Pde10a, Pde11a, Pde12, Pde1a, Pde1b, Pde3b, Pde4a, Pde4b, Pde4c, Pde4d, Pde4dip, Pde5a, Pde6d, Pde7a, Pde7b, Pde8a, Pdf, Pdgfa,
Pdgfc, Pdgfra, Pdgfrb, Pdgfrl, Pdha1, Pdhb, Pdhx, Pdia3, Pdia4, Pdia5, Pdia6, Pdik1l, Pdk1, Pdk2, Pdk3, Pdk4, Pdlim1, Pdlim2, Pdlim3, Pdlim5, Pdlim7, Pdp1, Pdp2, Pdpk1, Pdpn,
Pdpr, Pdrg1, Pds5a, Pds5b, Pdss1, Pdss2, Pdxdc1, Pdxk, Pdxp, Pdzd11, Pdzd2, Pdzd7, Pdzd8, Pdzd9, Pdzk1, Pdzk1ip1, Pdzrn3, Peak1, Pear1, Pebp1, Pecam1, Pecr, Peds1, Pef1, Peg10,
Peg12, Peg3, Peli1, Peli2, Peli3, Pelo, Pelp1, Pemt, Pepd, Pepf, Per1, Per2, Per3, Perp, Pes1, Pet100, Pet117, Pex1, Pex10, Pex11a, Pex11b, Pex11g, Pex12, Pex13, Pex14,
Pex16, Pex19, Pex26, Pex3, Pex5, Pex5l, Pex6, Pex7, Pf4, Pfas, Pfdn2, Pfdn4, Pfdn5, Pfdn6, Pfkfb1, Pfkfb2, Pfkfb3, Pfkfb4, Pfkl, Pfkm, Pfkp, Pfn1, Pfn2, Pfn4, Pgam1,
Pgam2, Pgam5, Pgap1, Pgap2, Pgap3, Pgap6, Pgbd5, Pgd, Pgghg, Pggt1b, Pgk1, Pgls, Pgm1, Pgm2, Pgm2l1, Pgm3, Pgp, Pgpep1, Pgr, Pgrmc1, Pgrmc2, Pgs1, Phactr1, Phactr2, Phactr4,
Phax, Phb1, Phb2, Phc2, Phc3, Pheta1, Pheta2, Phex, Phf1, Phf12, Phf13, Phf14, Phf19, Phf20, Phf20l1, Phf21a, Phf21b, Phf23, Phf24, Phf3, Phf5a, Phf6, Phf7, Phf8, Phip,
Phka1, Phka2, Phkb, Phkg1, Phkg2, Phlda1, Phlda2, Phlda3, Phldb1, Phldb2, Phldb3, Phlpp1, Phlpp2, Phospho1, Phospho2, Phpt1, Phrf1, Phtf1, Phtf2, Phxr4, Phyh, Phyhd1, Phyhip, Phykpl, Pi16,
Pi4k2a, Pi4k2b, Pi4ka, Pi4kb, Pias1, Pias2, Pias3, Pias4, Picalm, Pick1, Pid1, Pidd1, Pierce2, Piezo1, Piezo2, Pif1, Piga, Pigb, Pigc, Pigf, Pigg, Pigk, Pigl, Pigm, Pign,
Pigo, Pigp, Pigq, Pigr, Pigs, Pigt, Pigu, Pigv, Pigw, Pigx, Pigyl, Pih1d1, Pih1d2, Pik3ap1, Pik3c2a, Pik3c2g, Pik3c3, Pik3ca, Pik3cb, Pik3cd, Pik3ip1, Pik3r1, Pik3r2, Pik3r3, Pik3r5,
Pikfyve, Pim2, Pim3, Pimreg, Pin1, Pin4, Pink1, Pinlyp, Pinx1, Pip4k2a, Pip4k2b, Pip4k2c, Pip4p1, Pip4p2, Pip5k1a, Pip5k1c, Pip5kl1, Pipox, Pir, Pisd, Pithd1, Pitpna, Pitpnb, Pitpnc1, Pitpnm1,
Pitpnm2, Pitpnm3, Pitrm1, Pitx2, Pitx3, Pja1, Pja2, Pjvk, Pkd1, Pkd1l2, Pkd2, Pkd2l2, Pkdcc, Pkhd1, Pkia, Pkib, Pkig, Pkm, Pkmyt1, Pkn1, Pkn2, Pkn3, Pknox1, Pknox2, Pkp1,
Pkp2, Pkp3, Pkp4, Pla1a, Pla2g10, Pla2g12a, Pla2g12b, Pla2g15, Pla2g2c, Pla2g2f, Pla2g5, Pla2g6, Pla2g7, Pla2r1, Plaa, Plaat3, Plac1, Plag1, Plagl2, Plat, Plau, Plaur, Plb1, Plbd1, Plbd2,
Plcb1, Plcb3, Plcb4, Plcd1, Plcd3, Plcd4, Plce1, Plcg1, Plcg2, Plch2, Plcl1, Plcl2, Plcxd1, Plcxd2, Pld1, Pld2, Pld3, Plec, Plek, Plek2, Plekha1, Plekha2, Plekha3, Plekha4, Plekha5,
Plekha6, Plekha7, Plekha8, Plekhb1, Plekhb2, Plekhf1, Plekhf2, Plekhg1, Plekhg2, Plekhg3, Plekhg4, Plekhg5, Plekhg6, Plekhh1, Plekhh3, Plekhj1, Plekhm1, Plekhm2, Plekhm3, Plekho1, Plekho2, Plekhs1, Plet1, Plg, Plgrkt,
Plin2, Plin3, Plin4, Plin5, Plk1, Plk2, Plk3, Plk4, Plk5, Plod1, Plod2, Plod3, Plp2, Plpbp, Plpp1, Plpp2, Plpp3, Plpp5, Plpp6, Plpp7, Plppr1, Plppr2, Plppr5, Plrg1, Pls1,
Pls3, Plscr1, Plscr1l1, Plscr2, Plscr3, Plscr4, Pltp, Plvap, Plxdc1, Plxdc2, Plxna1, Plxna2, Plxna3, Plxna4, Plxnb1, Plxnb2, Plxnd1, Pm20d1, Pm20d2, Pmaip1, Pmch, Pmel, Pmepa1, Pmf1, Pml,
Pmm1, Pmm2, Pmp2, Pmp22, Pmpca, Pmpcb, Pms1, Pms2, Pmvk, Pnisr, Pnkd, Pnkp, Pnma2, Pnn, Pno1, Pnp, Pnp2, Pnpla1, Pnpla2, Pnpla3, Pnpla6, Pnpla7, Pnpla8, Pnpo, Pnpt1,
Pnrc1, Pnrc2, Poc1a, Poc5, Podn, Podnl1, Podxl, Podxl2, Pof1b, Pofut1, Pofut2, Pofut4, Pogk, Poglut1, Poglut2, Poglut3, Pogz, Pola1, Pola2, Polb, Pold1, Pold2, Pold3, Pold4, Poldip2,
Poldip3, Pole, Pole2, Pole3, Pole4, Polg, Polg2, Polh, Poli, Polk, Poll, Polm, Poln, Polq, Polr1a, Polr1b, Polr1c, Polr1d, Polr1e, Polr1f, Polr1g, Polr1h, Polr1has, Polr2a, Polr2b,
Polr2c, Polr2d, Polr2e, Polr2g, Polr2h, Polr2i, Polr2j, Polr2k, Polr2l, Polr2m, Polr3a, Polr3b, Polr3c, Polr3d, Polr3e, Polr3f, Polr3g, Polr3gl, Polr3h, Polr3k, Polrmt, Pom121, Pomgnt1, Pomgnt2, Pomk,
Pomp, Pomt1, Pomt2, Pon2, Pon3, Pop1, Pop4, Pop5, Pop7, Popdc1, Popdc2, Por, Porcn, Pot1a, Pou2af3, Pou2f1, Pou2f2, Pou3f1, Pou3f3, Pou4f1, Pou6f1, Pou6f2, Ppa1, Ppa2, Ppan,
Ppara, Ppard, Ppargc1a, Ppargc1b, Ppat, Ppcdc, Ppcs, Ppdpf, Ppfia1, Ppfia3, Ppfia4, Ppfibp1, Ppfibp2, Pphln1, Ppia, Ppib, Ppic, Ppid, Ppie, Ppif, Ppig, Ppih, Ppil1, Ppil2, Ppil3,
Ppil4, Ppil6, Ppip5k1, Ppip5k2, Ppm1a, Ppm1b, Ppm1d, Ppm1e, Ppm1f, Ppm1g, Ppm1h, Ppm1j, Ppm1k, Ppm1l, Ppm1m, Ppme1, Ppox, Ppp1ca, Ppp1cb, Ppp1cc, Ppp1r10, Ppp1r11, Ppp1r12a, Ppp1r12b, Ppp1r12c,
Ppp1r13b, Ppp1r13l, Ppp1r14a, Ppp1r14b, Ppp1r15a, Ppp1r15b, Ppp1r16a, Ppp1r16b, Ppp1r17, Ppp1r18, Ppp1r1b, Ppp1r1c, Ppp1r2, Ppp1r21, Ppp1r35, Ppp1r37, Ppp1r3b, Ppp1r3c, Ppp1r3e, Ppp1r3f, Ppp1r42, Ppp1r7, Ppp1r8, Ppp1r9a, Ppp1r9b,
Ppp2ca, Ppp2cb, Ppp2r1a, Ppp2r1b, Ppp2r2a, Ppp2r2b, Ppp2r2c, Ppp2r2d, Ppp2r3a, Ppp2r3c, Ppp2r3d, Ppp2r5a, Ppp2r5b, Ppp2r5d, Ppp2r5e, Ppp3ca, Ppp3cb, Ppp3r1, Ppp4c, Ppp4r1, Ppp4r2, Ppp4r3a, Ppp4r3b, Ppp4r4, Ppp5c,
Ppp6c, Ppp6r1, Ppp6r3, Pprc1, Ppt1, Ppt2, Pptc7, Ppwd1, Pqbp1, Pradc1, Prag1, Pram1, Pramel12, Pramel7, Prc1, Prcc, Prcp, Prdm1, Prdm10, Prdm11, Prdm15, Prdm16, Prdm2, Prdm4, Prdm6,
Prdm9, Prdx1, Prdx2, Prdx3, Prdx4, Prdx5, Prdx6, Preb, Prelid1, Prelid2, Prelid3a, Prelid3b, Prep, Prepl, Prex1, Prex2, Prg4, Prickle1, Prickle2, Prickle3, Prickle4, Prim1, Prim2, Primpol, Prkaa1,
Prkaa2, Prkab1, Prkab2, Prkaca, Prkacb, Prkag1, Prkag2, Prkag3, Prkar1a, Prkar1b, Prkar2a, Prkar2b, Prkca, Prkcb, Prkcd, Prkce, Prkcg, Prkch, Prkci, Prkcsh, Prkcz, Prkd2, Prkd3, Prkdc, Prkg1,
Prkg2, Prkn, Prkra, Prkrip1, Prkx, Prl6a1, Prlr, Prmt2, Prmt3, Prmt5, Prmt6, Prmt7, Prmt9, Prn, Prnd, Prnp, Prob1, Proc, Proca1, Procr, Prodh, Prodh2, Prok1, Prok2, Prokr1,
Prom2, Prorp, Prorsd1, Pros1, Proser1, Proser2, Proser3, Prox1, Prox2, Proz, Prpf18, Prpf19, Prpf3, Prpf31, Prpf38a, Prpf38b, Prpf39, Prpf4, Prpf40a, Prpf40b, Prpf4b, Prpf6, Prpf8, Prps1, Prps1l3,
Prps2, Prpsap1, Prpsap2, Prr11, Prr12, Prr13, Prr14, Prr14l, Prr16, Prr23a3, Prr29, Prr3, Prr36, Prr5, Prr7, Prrc1, Prrc2a, Prrc2b, Prrc2c, Prrg2, Prrg4, Prrt2, Prrt4, Prrx1, Prrx2,
Prss12, Prss32, Prss35, Prss36, Prss37, Prss41, Prss46, Prss48, Prss57, Prtg, Prtn3, Prune1, Prune2, Prx, Prxl2a, Prxl2b, Prxl2c, Psap, Psapl1, Psat1, Psd, Psd3, Psd4, Psen1, Psen2,
Psenen, Psg16, Psip1, Pskh1, Psma1, Psma2, Psma3, Psma4, Psma5, Psma6, Psma7, Psmb1, Psmb10, Psmb2, Psmb3, Psmb4, Psmb5, Psmb6, Psmb7, Psmb8, Psmb9, Psmc1, Psmc2, Psmc3, Psmc3ip,
Psmc4, Psmc5, Psmc6, Psmd1, Psmd10, Psmd11, Psmd12, Psmd13, Psmd14, Psmd2, Psmd3, Psmd4, Psmd5, Psmd6, Psmd7, Psmd8, Psmd9, Psme1, Psme2, Psme3, Psme3ip1, Psme4, Psmf1, Psmg1, Psmg2,
Psmg4, Psors1c2, Pspc1, Psph, Psrc1, Pstk, Pstpip1, Pstpip2, Ptbp1, Ptbp3, Ptcd1, Ptcd2, Ptcd3, Ptch1, Ptch2, Ptchd4, Ptcra, Ptdss1, Ptdss2, Pten, Pter, Ptgds, Ptger1, Ptger4, Ptges,
Ptges2, Ptges3, Ptges3l, Ptgfr, Ptgfrn, Ptgis, Ptgr2, Ptgr3, Ptgs1, Ptgs2, Pth2r, Pthlh, Ptk2, Ptk2b, Ptk7, Ptma, Ptms, Ptn, Ptov1, Ptp4a1, Ptp4a2, Ptpa, Ptpdc1, Ptpn1, Ptpn11,
Ptpn12, Ptpn13, Ptpn14, Ptpn18, Ptpn2, Ptpn21, Ptpn22, Ptpn23, Ptpn3, Ptpn4, Ptpn5, Ptpn6, Ptpn9, Ptpra, Ptprcap, Ptprd, Ptpre, Ptprf, Ptprg, Ptprj, Ptprk, Ptprm, Ptprn2, Ptprs, Ptpru,
Ptrh1, Ptrh2, Ptrhd1, Pts, Pttg1, Pttg1ip, Ptx3, Puf60, Pum1, Pum2, Pum3, Pura, Purb, Purg, Pus1, Pus10, Pus3, Pus7, Pus7l, Pusl1, Pvr, Pwp1, Pwp2, Pwwp2a, Pwwp2b,
Pwwp3a, Pwwp3b, Pxdc1, Pxdn, Pxk, Pxmp2, Pxmp4, Pxn, Pxt1, Pxylp1, Pycard, Pycr1, Pycr2, Pycr3, Pygb, Pygl, Pygm, Pygo1, Pygo2, Pym1, Pyroxd1, Pyroxd2, Pyurf, Pzp2, Qars1,
Qdpr, Qki, Qng1, Qpctl, Qrfp, Qrich1, Qrsl1, Qser1, Qsox1, Qsox2, Qtgal, Qtman, Qtrt1, Qtrt2, R3hcc1, R3hcc1l, R3hdm1, R3hdm2, R3hdm4, Rab10, Rab11a, Rab11b, Rab11fip1, Rab11fip2, Rab11fip3,
Rab11fip4, Rab11fip5, Rab12, Rab13, Rab14, Rab15, Rab17, Rab18, Rab1a, Rab1b, Rab20, Rab21, Rab22a, Rab23, Rab24, Rab25, Rab26, Rab27a, Rab28, Rab29, Rab2a, Rab2b, Rab30, Rab31, Rab32,
Rab33b, Rab34, Rab35, Rab36, Rab37, Rab39a, Rab39b, Rab3a, Rab3b, Rab3d, Rab3gap1, Rab3gap2, Rab3il1, Rab3ip, Rab40b, Rab40c, Rab43, Rab4a, Rab4b, Rab5a, Rab5b, Rab5c, Rab5if, Rab6a, Rab7,
Rab7b, Rab8a, Rab8b, Rabac1, Rabep1, Rabep2, Rabepk, Rabgap1, Rabgap1l, Rabgef1, Rabggta, Rabggtb, Rabif, Rabl2, Rabl3, Rabl6, Rac1, Rac3, Racgap1, Rack1, Rad1, Rad17, Rad18, Rad21, Rad21l,
Rad23a, Rad23b, Rad50, Rad51, Rad51ap1, Rad51ap2, Rad51b, Rad51c, Rad51d, Rad52, Rad54b, Rad54l, Rad54l2, Rad9a, Rad9b, Radil, Rae1, Raf1, Rai1, Rai14, Rala, Ralb, Ralbp1, Ralgapa1, Ralgapa2,
Ralgapb, Ralgds, Ralgps1, Ralgps2, Raly, Ramac, Ramacl, Ramp2, Ran, Ranbp1, Ranbp10, Ranbp2, Ranbp3, Ranbp3l, Ranbp6, Ranbp9, Rangap1, Rangrf, Rap1a, Rap1b, Rap1gap, Rap1gds1, Rap2a, Rap2c, Rapgef1,
Rapgef2, Rapgef3, Rapgef4, Rapgef6, Rapgefl1, Raph1, Rapsn, Rara, Rarb, Rarg, Rarres1, Rarres2, Rars1, Rars2, Rasa1, Rasa2, Rasa3, Rasa4, Rasal1, Rasal2, Rasd1, Rasd2, Rasef, Rasgrp1, Rasgrp2,
Rasgrp3, Rasl10b, Rasl11a, Rasl11b, Rasl12, Rasl2-9, Rassf1, Rassf2, Rassf3, Rassf4, Rassf5, Rassf6, Rassf7, Rassf8, Raver1, Rb1, Rb1cc1, Rbak, Rbbp4, Rbbp5, Rbbp6, Rbbp7, Rbbp8, Rbbp8nl, Rbbp9,
Rbck1, Rbfa, Rbfox2, Rbfox3, Rbis, Rbks, Rbl1, Rbl2, Rbm10, Rbm11, Rbm12, Rbm12b1, Rbm12b2, Rbm14, Rbm15, Rbm15b, Rbm17, Rbm18, Rbm19, Rbm20, Rbm22, Rbm24, Rbm25, Rbm26, Rbm27,
Rbm28, Rbm3, Rbm33, Rbm34, Rbm38, Rbm39, Rbm4, Rbm41, Rbm42, Rbm43, Rbm45, Rbm47, Rbm48, Rbm4b, Rbm5, Rbm6, Rbm7, Rbm8a, Rbms1, Rbms2, Rbms3, Rbmx, Rbmx2, Rbmxl1, Rbp1,
Rbp2, Rbp4, Rbp7, Rbpj, Rbpms, Rbpms2, Rbsn, Rbx1, Rc3h1, Rc3h2, Rcan1, Rcan2, Rcan3, Rcbtb1, Rcbtb2, Rcc1, Rcc1l, Rcc2, Rccd1, Rce1, Rchy1, Rcl1, Rcn1, Rcn2, Rcn3,
Rcor1, Rcor2, Rcor3, Rcsd1, Rdh1, Rdh10, Rdh11, Rdh13, Rdh14, Rdh16, Rdh16f1, Rdh5, Rdh7, Rdh9, Rdm1, Rdx, Reck, Recql, Recql4, Recql5, Reep2, Reep3, Reep4, Reep5, Reep6,
Rela, Relb, Relch, Rell1, Rell2, Reln, Relt, Renbp, Repin1, Reps2, Rer1, Rere, Rerg, Resf1, Rest, Retnlb, Retreg1, Retreg2, Retreg3, Retsat, Rev1, Rev3l, Rex1bd, Rexo1, Rexo2,
Rexo4, Rexo5, Rfc1, Rfc2, Rfc3, Rfc4, Rfc5, Rfesd, Rffl, Rfk, Rflna, Rflnb, Rft1, Rftn1, Rfwd3, Rfx1, Rfx2, Rfx3, Rfx4, Rfx5, Rfx7, Rfx8, Rfxank, Rfxap, Rgcc,
Rgl1, Rgl2, Rgl3, Rgma, Rgmb, Rgn, Rgp1, Rgs10, Rgs12, Rgs14, Rgs16, Rgs17, Rgs18, Rgs19, Rgs2, Rgs20, Rgs3, Rgs7, Rgs7bp, Rgs8, Rgs9, Rgs9bp, Rhbdd1, Rhbdd2, Rhbdd3,
Rhbdf1, Rhbdf2, Rhbdl1, Rhbdl3, Rhbg, Rhcg, Rhd, Rheb, Rhebl1, Rhno1, Rhoa, Rhob, Rhobtb1, Rhobtb2, Rhobtb3, Rhoc, Rhod, Rhof, Rhog, Rhoj, Rhoq, Rhot1, Rhot2, Rhou, Rhpn1,
Rhpn2, Ribc1, Ric1, Ric8a, Ric8b, Rictor, Rida, Rif1, Riiad1, Rilp, Rilpl1, Rilpl2, Rimkla, Rimklb, Rims1, Rin1, Rin2, Rin3, Ring1, Rint1, Riok1, Riok2, Riok3, Riox1, Riox2,
Ripk1, Ripk2, Ripk4, Ripor1, Ripor2, Ripply1, Ripply2, Rit1, Rita1, Rlf, Rlim, Rmc1, Rmdn1, Rmdn2, Rmdn3, Rmi1, Rmi2, Rmnd1, Rmnd5a, Rmnd5b, Rmp64, Rnase4, Rnaseh1, Rnaseh2a, Rnaseh2b,
Rnaseh2c, Rnasek, Rnasel, Rnd1, Rnd2, Rnd3, Rnf10, Rnf103, Rnf11, Rnf111, Rnf112, Rnf113a1, Rnf113a2, Rnf114, Rnf115, Rnf121, Rnf122, Rnf123, Rnf125, Rnf126, Rnf128, Rnf13, Rnf130, Rnf135, Rnf138,
Rnf139, Rnf14, Rnf141, Rnf144b, Rnf145, Rnf146, Rnf149, Rnf151, Rnf152, Rnf157, Rnf166, Rnf167, Rnf168, Rnf169, Rnf170, Rnf181, Rnf182, Rnf183, Rnf185, Rnf186, Rnf187, Rnf19a, Rnf19b, Rnf2, Rnf20,
Rnf207, Rnf208, Rnf213, Rnf214, Rnf215, Rnf216, Rnf220, Rnf225, Rnf227, Rnf24, Rnf25, Rnf26, Rnf31, Rnf32, Rnf34, Rnf38, Rnf39, Rnf4, Rnf40, Rnf41, Rnf43, Rnf44, Rnf5, Rnf6, Rnf7,
Rnf8, Rnft1, Rnft2, Rngtt, Rnh1, Rnls, Rnmt, Rnpc3, Rnpep, Rnpepl1, Rnps1, Ro60, Robo1, Robo3, Robo4, Rock1, Rock2, Rogdi, Rom1, Romo1, Ropn1, Ropn1l, Ror2, Rora, Rorc,
Rp1l1, Rp2, Rp9, Rpa1, Rpa3, Rpain, Rpap1, Rpap2, Rpap3, Rpe, Rpf1, Rpf2, Rpgr, Rpgrip1, Rpgrip1l, Rph3a, Rpia, Rpl10, Rpl10a, Rpl11, Rpl12, Rpl13, Rpl13a, Rpl14, Rpl15,
Rpl17, Rpl18, Rpl18a, Rpl19, Rpl21, Rpl22, Rpl22l1, Rpl23, Rpl23a, Rpl24, Rpl26, Rpl27, Rpl27a, Rpl28, Rpl29, Rpl3, Rpl30, Rpl31, Rpl32, Rpl34, Rpl35, Rpl35a, Rpl36, Rpl36a, Rpl37,
Rpl37a, Rpl38, Rpl39, Rpl4, Rpl41, Rpl5, Rpl6, Rpl7, Rpl7a, Rpl7l1, Rpl8, Rpl9, Rplp0, Rplp1, Rplp2, Rpn1, Rpn2, Rpp14, Rpp21, Rpp25l, Rpp30, Rpp38, Rpp40, Rprd1a, Rprd1b,
Rprd2, Rprm, Rprml, Rps10, Rps11, Rps12, Rps13, Rps14, Rps15, Rps15a, Rps16, Rps17, Rps18, Rps19, Rps19bp1, Rps2, Rps20, Rps21, Rps23, Rps23rg1, Rps24, Rps25, Rps26, Rps27, Rps27a,
Rps27l, Rps28, Rps29, Rps3, Rps3a1, Rps4x, Rps5, Rps6, Rps6ka1, Rps6ka2, Rps6ka3, Rps6ka4, Rps6ka5, Rps6kb1, Rps6kb2, Rps6kc1, Rps7, Rps8, Rps9, Rptor, Rpusd1, Rpusd2, Rpusd3, Rpusd4, Rrad,
Rraga, Rragb, Rragc, Rras, Rras2, Rrbp1, Rreb1, Rrh, Rrm1, Rrm2, Rrm2b, Rrn3, Rrp12, Rrp15, Rrp1b, Rrp36, Rrp7a, Rrp8, Rrp9, Rrs1, Rsad1, Rsad2, Rsbn1, Rsbn1l, Rsf1,
Rskr, Rsl1, Rsl1d1, Rsl24d1, Rsph1, Rsph10b, Rsph3a, Rsph3b, Rsph4a, Rsph9, Rspo1, Rspo2, Rspry1, Rsrc1, Rsrc2, Rsrp1, Rsu1, Rtca, Rtcb, Rtel1, Rtf1, Rtf2, Rtkn, Rtkn2, Rtl3,
Rtl8b, Rtl9, Rtn1, Rtn2, Rtn3, Rtn4, Rtn4ip1, Rtn4r, Rtn4rl1, Rtp3, Rtp4, Rtraf, Rttn, Rubcn, Rufy1, Rufy2, Rufy3, Rufy4, Rundc1, Rundc3a, Rundc3b, Runx1t1, Runx2, Runx3, Rusc1,
Rusc2, Rusf1, Ruvbl1, Ruvbl2, Rwdd1, Rwdd2a, Rwdd2b, Rwdd3, Rwdd4a, Rxfp3, Rxra, Rxrb, Rxrg, Rxylt1, Rybp, Ryr2, S100a1, S100a10, S100a11, S100a13, S100a2, S100a3, S100a4, S100a6, S100a8,
S100pbp, S1pr1, S1pr2, S1pr3, S1pr5, Saal1, Sac3d1, Sack1a, Sack1b, Sack1d, Sack1e, Sack1g, Sack1h, Sacm1l, Sacs, Sae1, Safb, Safb2, Sag, Sall2, Sall4, Samd1, Samd10, Samd11, Samd13,
Samd14, Samd15, Samd4, Samd5, Samd7, Samd8, Samd9l, Samhd1, Samm50, Samsn1, Samtor, Sanbr, Sap30, Sap30bp, Sap30l, Sapcd2, Sar1a, Sar1b, Saraf, Sardh, Sarm1, Sarnp, Sars1, Sars2, Sart1,
Sart3, Sash1, Sat1, Sat2, Satb1, Satb2, Sav1, Saxo1, Saxo2, Saxo6, Saysd1, Sbds, Sbf1, Sbf2, Sbk1, Sbno1, Sbno2, Sbsn, Sc5d, Scaf1, Scaf11, Scaf4, Scaf8, Scai, Scamp1,
Scamp2, Scamp3, Scamp4, Scamp5, Scand1, Scap, Scara3, Scara5, Scarb1, Scarb2, Scarf1, Scarf2, Sccpdh, Scd1, Scd2, Scd4, Scel, Scfd1, Scfd2, Scg2, Scg3, Scg5, Scgb2b27, Schip1, Scimp,
Sclt1, Scly, Scmh1, Scml4, Scn1a, Scn2a, Scn3a, Scn3b, Scn5a, Scn7a, Scn8a, Scnm1, Scnn1a, Scnn1g, Sco1, Sco2, Scoc, Scp2, Scpep1, Scrib, Scrn1, Scrn2, Scrn3, Scrt1, Scube3,
Scx, Scyl1, Scyl2, Scyl3, Sdad1, Sdc1, Sdc2, Sdc3, Sdc4, Sdcbp, Sdccag8, Sde2, Sdf2, Sdf2l1, Sdf4, Sdha, Sdhaf2, Sdhaf3, Sdhaf4, Sdhb, Sdhc, Sdhd, Sdk1, Sdk2, Sdr16c5,
Sdr39u1, Sdr42e1, Sdr9c7, Sdsl, Sebox, Sec11a, Sec11c, Sec13, Sec14l1, Sec14l2, Sec14l4, Sec14l5, Sec16a, Sec22a, Sec22b, Sec22c, Sec23a, Sec23b, Sec23ip, Sec24a, Sec24b, Sec24c, Sec24d, Sec31a, Sec31b,
Sec61a1, Sec61a2, Sec61b, Sec61bl, Sec61g, Sec62, Sec63, Secisbp2, Secisbp2l, Sectm1b, Seh1l, Sel1l, Sel1l3, Selenbp1, Selenbp2, Selenof, Selenoh, Selenoi, Selenok, Selenom, Selenoo, Selenop, Selenos, Selenot, Selenov,
Selenow, Sell, Selp, Sem1, Sema3b, Sema3c, Sema3d, Sema3e, Sema3f, Sema4a, Sema4b, Sema4c, Sema4d, Sema4g, Sema5b, Sema6a, Sema6b, Sema6c, Sema6d, Senp1, Senp2, Senp3, Senp5, Senp6, Senp7,
Senp8, Sephs1, Sephs2, Sepsecs, Septin1, Septin10, Septin11, Septin14, Septin2, Septin4, Septin5, Septin6, Septin7, Septin8, Septin9, Serac1, Serbp1, Serf1, Serf2, Sergef, Serhl, Serinc1, Serinc2, Serinc3, Serinc4,
Serinc5, Serp1, Serp2, Serpina10, Serpina1a, Serpina1b, Serpina1c, Serpina1d, Serpina1e, Serpina3f, Serpina3g, Serpina3i, Serpina3k, Serpina3m, Serpina3n, Serpina5, Serpina6, Serpina7, Serpina9, Serpinb10, Serpinb11, Serpinb13, Serpinb1a, Serpinb5, Serpinb6a,
Serpinb6b, Serpinb8, Serpinb9, Serpinb9b, Serpinc1, Serpind1, Serpine1, Serpine2, Serpine3, Serpinf1, Serpinf2, Serping1, Serpinh1, Serpini1, Sertad1, Sertad2, Sertad3, Sertad4, Sesn1, Sesn2, Sesn3, Sestd1, Set, Setbp1, Setd1a,
Setd1b, Setd2, Setd3, Setd5, Setd6, Setd7, Setdb2, Setx, Sez6, Sez6l2, Sf1, Sf3a1, Sf3a2, Sf3a3, Sf3b1, Sf3b2, Sf3b3, Sf3b4, Sf3b6, Sfi1, Sfmbt1, Sfmbt2, Sfn, Sfpq, Sfr1
